504 min post first-cleavage Ce
Caenorhabditis elegans, WormBase development annotations

The time period encompassing the 504th minute post first cleavage at 20 Centigrade with respect to Sulston's lineage tree.

Identifier: WBls:0000615
Parent terms: is a occurrent; is a C. elegans life stage occurring during 2-fold embryo; part of 2-fold embryo Ce

Genes expressed at this stage: WBPaper00040986 (56):
- ceh-21 (Homeobox protein ceh-21)
- zip-8 (bZIP transcription factor 8)
- elt-1 (GATA-type domain-containing protein;Transcription factor elt-1)
- mab-5 (Homeobox protein mab-5)
- saeg-2 (Suppressor of activated egl-4 protein 2)
- attf-4 (AT hook-containing protein attf-4)
- sdz-28 (BTB domain-containing protein)
- nhr-25 (Nuclear hormone receptor family member nhr-25)
- rbm-26 (C3H1-type domain-containing protein;RRM domain-containing protein)
- ama-1 (DNA-directed RNA polymerase II subunit RPB1)
- mnm-2 (Zinc finger protein mnm-2)
- fkh-4 (Forkhead box protein fkh-4)
- pha-4 (Defective pharyngeal development protein 4)
- madf-10 (MADF domain-containing protein)
- nhr-23 (Nuclear hormone receptor family member nhr-23)
- cnd-1 (Neurogenic differentiation factor 1)
- sup-37 (C2H2-type domain-containing protein)
- C25D7.10 (TPT domain-containing protein)
- cdc-5L (Cell division cycle 5-like protein)
- dhhc-10 (Palmitoyltransferase)
- alr-1 (Homeobox ARX homolog alr-1)
- ceh-41 (Homeobox domain-containing protein)
- eor-1 (C2H2-type domain-containing protein;Zinc finger protein)
- tps-2 (Alpha,alpha-trehalose-phosphate synthase;Trehalose-6-phosphate phosphatase C-terminal domain-containing protein)
- moe-3 (CCCH-type zinc finger protein moe-3)
- nhr-49 (NR LBD domain-containing protein;Nuclear hormone receptor family member nhr-49)
- ges-1 (Gut esterase 1)
- ttx-3 (LIM/homeobox protein ttx-3)
- R144.3 (C2H2-type domain-containing protein)
- pgp-3 (Multidrug resistance protein pgp-3)
- rad-54.L2 (Helicase ARIP4;Helicase ATP-binding domain-containing protein)
- ceh-6 (Homeobox protein ceh-6)
- cep-1 (Transcription factor cep-1)
- myrf-2 (Myelin regulatory factor homolog 2, N-terminal)
- ceh-43 (Homeobox domain-containing protein;Homeobox protein ceh-43)
- swsn-7 (ARID domain-containing protein;SWI/SNF chromatin remodeling complex subunit swsn-7)
- gadr-1 (pseudo)
- dsl-1 (Delta-like protein dsl-1)
- nhr-68 (NR LBD domain-containing protein;Nuclear hormone receptor family member nhr-68)
- die-1 (C2H2-type domain-containing protein)
- F21D5.9 (C2H2-type domain-containing protein)
- nhr-69 (Nuclear hormone receptor family member nhr-69)
- lsy-27 (Zinc finger protein lsy-27)
- nhr-171 (Nuclear receptor domain-containing protein)
- ceh-16 (Homeobox protein engrailed-like ceh-16)
- pal-1 (Homeobox protein pal-1)
- lin-39 (Homeobox protein lin-39)
- tbx-8 (T-box transcription factor tbx-8)
- glp-1 (glp-1/Notch intracellular domain)
- elt-6 (Transcription factor elt-6)
- egl-27 (Egg-laying defective protein 27;GATA-type domain-containing protein)
- lin-26 (Transcription factor lin-26)
- egl-5 (Homeobox protein egl-5)
- unc-130 (Forkhead box protein unc-130)
- nfyb-1 (Nuclear transcription factor Y subunit nfyb-1)
- C50F7.5 (Basic proline-rich protein)
